T cell chemotaxis
Sus scrofa, Gene Ontology annotations

The directed movement of a T cell in response to an external stimulus. A T cell is a type of lymphocyte whose defining characteristic is the expression of a T cell receptor complex.

Identifier: GO:0010818
Synonyms: T-cell chemotaxis
Parent terms: is a lymphocyte chemotaxis; is a T cell migration
Child terms with annotated genes: T-helper 17 cell chemotaxis (1)
Aspect: biological process
Evidence codes: IBA biological aspect of ancestor; IEA electronic annotation; ISS sequence or structural similarity

Genes annotated directly (2):
- CCL3L1 (chemokine (C-C motif) ligand 3-like 1): involved in, ISS
- CXCL16 (C-X-C motif chemokine ligand 16): involved in, IBA

Genes annotated directly: involved in, IEA (4):
CCL26, CXCL11, GPR183, SLC12A2

Further genes annotated to more specific terms (1):
- CCR2 (C-C motif chemokine receptor 2)
